UBIAD1 (Homo sapiens): relations recorded in MSigDB transcription factor motif sets

UBIAD1 has its expression controlled by MAX; MYC; SP1; YY1.